Organism: Saccharomyces cerevisiae S288C
Source: Gene Ontology annotations
Aspect: biological process
Evidence codes: RCA reviewed computational analysis

Genes annotated directly (3):
- CDD1 (cytidine deaminase): involved in, RCA
- URH1 (trifunctional uridine nucleosidase/nicotinamide riboside hydrolase/nicotinic acid riboside hydrolase): involved in, RCA
- URK1 (uridine kinase URK1): involved in, RCA

GO term: pyrimidine deoxyribonucleoside salvage
Any process that generates a pyrimidine deoxyribonucleoside from derivatives of it, without de novo synthesis.
Identifier: GO:0043099
Parent terms: is a pyrimidine nucleoside salvage; is a pyrimidine deoxyribonucleoside biosynthetic process
